regulation of podosome assembly
Canis lupus familiaris, Gene Ontology annotations

Any process that modulates the frequency, rate or extent of podosome assembly.

Identifier: GO:0071801
Parent terms: is a regulation of protein-containing complex assembly; is a regulation of plasma membrane bounded cell projection assembly
Regulates: regulates podosome assembly
Child terms with annotated genes: positive regulation of podosome assembly (3)
Aspect: biological process
Evidence codes: IEA electronic annotation

Genes annotated directly (2):
- HCK (HCK proto-oncogene, Src family tyrosine kinase): involved in, IEA
- KIF9 (kinesin family member 9): involved in, IEA

Further genes annotated to more specific terms (3):
- TNF (tumor necrosis factor)
- IL5 (interleukin 5)
- CSF2 (colony stimulating factor 2)
